Organism: Homo sapiens
Source: Harmonizome dataset GO Cellular Component Annotations 2015 (part 2 of 3)
Set type: cellular component

Genes, continued:
ERAL1 CRIPT RBM7 SYCE3 RHBDF2 RPL5 TK2 EXOSC9 EHD4 ME2 NEIL1 EBNA1BP2 PABPN1 HTRA2 TJP2 MAP1A VPS41 CENPW MRPL10 THOC2 MCIDAS CCNDBP1 PSMC1 KRT25 LRRCC1
FBXL14 ST8SIA4 ODF2 CLIP1 STAT3 KMT5C PALLD POMT1 ZDHHC8 TOP3B ABCB8 ATG5 PARP16 INVS CFP DPY19L2 ERCC2 BUD23 NTRK2 B3GNT2 HEXA LEO1 ZNF354C YPEL4 NUP35
DMC1 PYGO2 RPN1 TIMP1 DNAH1 GOLGA2 NOD2 LIN37 CEP85L KRT38 MYL11 PTCD3 SYS1 ETFB TMA16 BAD ATP5ME COL5A2 GNAI2 TXN2 PI4K2A CENPE DUSP6 MIER1 SMAD9
KRTAP1-3 CETN2 SYMPK NCR1 STON2 C1orf56 BSPRY THOC7 ATP6V1G1 SAYSD1 SPPL2A CHST6 CMTM3 SDF4 MACROH2A2 CHD9 CLOCK HLA-DRB5 MRPL2 PIBF1 PCCB HAO1 COL15A1 GJB1 RPL37
PSMD6 SEC16A KLF4 AKIRIN1 TMEM208 REXO2 SNRPA1 PPM1E BCAT2 SPRY2 MAD2L1BP MUC7 MSL3 YEATS4 RASIP1 GLIS3 SGPP1 PDCD6 PTGDS FAF1 KRTAP4-9 TERF2 ATP10A ARAP1 SMG6
VCAM1 BRF2 ATP5F1C PIF1 SEPTIN7 SPOP DGAT1 ECT2 GMEB1 RAB27A AP3M1 TTC5 GGA3 PLEKHF2 CPSF1 CIAO2B AGBL5 POLH RPL3L XAB2 IMPDH1 KDM6B RHOU ADAMTS7 IRF2BP2
SRP9 RPS19BP1 TDP2 ACSL6 SLC25A21 PPP1CA WDR5 PHOX2B MT-ATP6 TRRAP PTK6 NIN UTP4 APEH SCTR MTERF2 PRKDC MLST8 RPS27A ORMDL1 TSR1 MRPS28 MMP16 SOX9 USP3
LMAN1 ZNF438 ACOX1 HINT1 HSPA9 RAD52 GNB2 CALR RPS15A UBC CALCOCO1 SMAD3 ROR2 TP63 PRICKLE1 CLEC3B MTA2 GUF1 ATP13A1 DUOXA2 FMO2 GPAT3 NUP153 CLGN SIL1
PABPC1 PPP1R12B TYW1 SLC67A1 LETM2 NUP133 OXR1 DDRGK1 SYCP1 HSD3B7 WDR44 FANCM DDX42 GATM PDP2 CPE UGT2B28 HMGCS2 KRTAP4-11 MRPL18 SLC25A53 RAB20 NSG1 SRD5A3 CHST11
THYN1 FA2H UPF1 ERP27 HSF1 KIF18B KRT9 SLC48A1 RBM4 SCNN1A PHB1 UBLCP1 IMP4 SNPH SNAPC5 COL24A1 STK24 MRAP2 SMC4 GK2 MRPL57 NCOR2 ONECUT2 GUSB CDKAL1
PUS1 NAPB EME1 TIMM22 MRTO4 TUBB4A SUPT16H NDUFB1 MTPN MICALL1 TAF5L KIF21B ZCCHC8 ADD2 HS3ST5 SLC2A1 ADAP2 PRKAR2A NSUN5 TMEM67 CSTF3 SMO MPST AADAT WT1
MRPL4 DDX28 RCL1 SLC25A30 RBM5 MLH3 DDX56 GUCY2C FZD2 ACTR3B RPS17 CYP2U1 SERPINB13 POGZ THOC3 RAB3B POLR3D DPYSL3 RAB40A RNF4 DNAI1 CDS1 DERL2 TRIM37 SUMF1
CCIN PCM1 C3orf52 TRAF6 ALDH5A1 UBXN4 ITGB3 TXLNG SGF29 ATCAY IRF8 KRT31 LMOD1 RING1 SQLE HS6ST1 ATP5PF CTSF DAXX NSMCE2 HSD17B12 CTSV SNX22 PCYT1A DLST
UGT2B10 CDK8 UBE2S MMD2 RP1 ACTG1 UTP14A NEIL2 MMP24 RIOX1 SLC17A6 SCARB1 KIFAP3 HMGCR HIGD1A PTPN12 NR1H4 NDUFB3 USP22 DZIP1 PPP5C NDUFS4 CDX2 TESK2 RPL6
SLC7A5 UGGT1 FNDC3A SMC2 NOL4 NIP7 NELFE DERL1 CDC42BPA TAFAZZIN GCNT3 KRT19 RASL11A PGRMC1 ARL6IP1 CCDC78 RPSA DDX52 CYP4F8 LDOC1 ATP6V0D1 SETD7 ZNF146 RIC8B FKBP7
EFHD1 HEXB HOXC6 ARSG TERB1 NR3C1 DSCC1 TUFM MRPS5 PLEKHG6 SPINK5 GCC2 RPL12 SNRPD1 RPP25 USP2 ASAH1 KCTD13 ST8SIA3 H1-1 DNM3 AGPAT5 PTAFR NOL3 FOSL1
PDSS2 SMAP2 BBX AAAS URB1 MTBP PRELID1 ADAM10 NXF1 NTF4 H2BC1 POLD3 RPL9 SEC22B CYP4F12 TONSL SAMHD1 KLF5 SF1 RPS21 SART3 ANAPC1 GAR1 DOCK7 DEFA5
POLR2G TMEM147 H2AC1 SET URI1 TRPM8 MGMT MGAT1 TMEM174 ATP6V0B DOLPP1 VPS26A KRTAP12-1 PGAP1 SRSF11 ARPC3 PIAS2 NOL8 H2AZ2 ANXA4 FANCF RNF20 UGT1A9 ZNF789 PIGQ
NKX2-5 IFT22 ATP11A CUL3 RREB1 FER PDK4 FNDC1 RPL23 SLC25A33 GCNT2 RTN3 TMC6 SMAD1 PACS1 FZD4 CENPV WDR74 COL8A1 OLA1 BRMS1L DFFB TRIM69 C6orf89 GFY
HID1 UBE2O NUP54 LDLR ASH2L COL2A1 TXNRD2 KCND3 RNF19A SEL1L GPR143 ANG ZNRF1 USP51 SLC25A3 UGT2B17 HEYL CEP290 CENPK TTLL1 CYP4X1 RPS9 CFL2 CYP19A1 RASSF7
AP5M1 PARS2 RBM22 RAB3D MYO1E RPL13A MRPS24 CYP2D6 TLR1 HADHB RPL18A LGMN MYOG MAN1A1 TOR3A BCL9 ARSF SAP18 DIO3 CDC20 ENTPD7 LPCAT3 VPS37D KRTAP19-7 KIF25
DYRK1A GSK3B DEDD GALNT15 MTREX CERCAM CFAP126 FANCG TEX10 SPR KRTAP9-3 RPS6KB2 SHC1 CCND2 MSRA SPIN1 ACP2 SNCG COQ4 RRP12 MAP3K7 SYNDIG1 PHF12 ATM F7
LRRC45 BAZ2A TRIAP1 AKT2 WDR62 IMMP2L DPM3 ABTB1 NMNAT1 CYP46A1 PINK1 MALT1 RBL2 CEP78 MGLL RBM15B PACSIN2 SCAF8 BMS1 SPAG4 SPG11 AGL MICAL1 OGG1 VANGL2
TACC1 SHQ1 ABCB7 WDR4 NUP88 METTL1 MBOAT1 EAPP DAD1 AGAP2 GTF3C6 DDX21 SMIM14 OSBP RAB39A OASL UBE2J2 BBS4 DEGS1 ATP5MJ SLC27A4 ULK1 POLR1H CGGBP1 KAT14
ACTR3 MYF6 SMARCA2 MRPS18C PINX1 MCM2 S100A16 HTATSF1 RBFOX2 STAM2 MDM4 ARF6 PSMC3 RRBP1 STARD3NL CHCHD3 ZBTB33 ABRAXAS1 SEC16B ST6GALNAC3 CNP RAD51D ZDHHC2 LBR SUMF2
ITM2B POMGNT2 PDCD11 DEAF1 EIF3A STX18 CLN3 RBM17 GTF2IRD1 SYVN1 NDRG2 PTEN TOPBP1 KRTAP22-1 HINT2 SERPINA1 RANBP17 RPP38 PEX11A RAP2B PLEKHF1 TARBP2 CAPZA2 EDNRB MYOC
SLC25A13 MRPL43 EPB41 AJUBA MAN1B1 TMEM175 VCPIP1 SRL MPHOSPH8 CDC5L WRN ACTR5 NLRP6 SPATA24 ATF7IP2 KRT7 DDX51 SRPRA B3GAT2 PMS2 CYCS PPARA ARF1 RAB8A ZNF24
SPTLC3 CHAF1A BCL2L1 MT-ATP8 MLYCD EMC9 ZNF350 SDHAF2 SLA2 SAPCD2 SCMH1 IQGAP2 TTC1 SURF1 HLA-DQA2 HDGFL2 POC5 XIAP MAEL KIF17 STAT2 KRT75 NOM1 MED13L ASAP2
C16orf46 AXIN2 UHRF1 ANKRD12 DKC1 MNT SPTBN5 MYBL2 CA9 SNX7 HNRNPA0 ARID1B NOX4 TCHP BAX NR2F1 FZD5 RND2 KRT17 MCCC2 SNRPB KRTAP6-1 SPMIP4 ISG20 FUT8
SLC27A3 TMEM43 GTF2E2 PSEN1 IL15 DMBT1 ALKBH8 RND3 ACADL B3GNT8 MUL1 SMPD3 THRSP SLC16A11 NAGS G6PC2 RMC1 ERO1B UBE2D1 MRPL50 KRTAP13-2 BMAL1 PHETA1 NCOA6 DECR1
FGR ATP6V0A2 BBS2 MRPS25 RAD51 ANKRD1 CUEDC2 SRPK1 NUAK1 SSBP1 VPS39 ZBTB1 ERLEC1 MTTP IBTK RBM4B RPS28 HPX PPM1K LPGAT1 KIF14 EAF1 SH3PXD2A AADAC RNF139
PNKP CYB5A TP53INP2 NAA60 NFATC2 SPON1 KRT78 LMNB2 KLHL41 GALNT18 CTNNBL1 PRF1 IGF1 NR1H3 LEFTY2 CLN8 KPNB1 BRPF3 YAF2 DLAT MLXIP HSPB1 PPP2R5A CFD SELENBP1
PQBP1 AMPH ATF3 SSX2IP KIF18A UBE2E1 BBOF1 SNU13 SETD3 MMP14 PLA2G4E SLC16A1 B3GALT5 ATL2 MYO1B SYCP2L SLC35A2 SF3B6 G2E3 KRTAP4-1 CLASP1 SYNM CIAO2A SYNGR2 RAI1
UTRN DMXL2 SLC66A1 GABARAPL2 PATL1 RPH3A WEE1 TPPP3 STK26 SARM1 CYP4F22 KHDRBS3 POLR2I CYP26B1 KRTAP10-11 NAA25 ZNF622 AR BLOC1S1 PAM16 FEM1B BRD1 SDHA RPL21 CNGB1
PURA ARFRP1 PIGK ZCRB1 H1-6 ZFR WBP11 GALNT12 C1QBP LRRC8D VIL1 TMX3 ACOT13 ALDH3A1 KIF15 TATDN2 SEPTIN12 GLCE LRAT IRF4 PICK1 HLA-DPA1 ENC1 PPIL2 NFE2
ALDH1B1 CHD4 SFMBT2 DAO TNIP2 KRTAP19-1 MYL7 MYLK BOP1 VHL TMCC1 BCAS2 ZFPM1 TMEM165 CLVS1 TICRR CSGALNACT2 C2orf42 ANLN DYNC2H1 SLC30A2 TSPAN1 PRPF31 STK16 ELOVL1
TTF2 SUPT5H RPS25 FAM131B IRS1 TEX12 SUPT20HL2 SRF F2 PTGES2 SLC25A45 GPX8 TPST1 AP4M1 ARSL CRHBP XRCC5 UBE2D3 RPS11 TDRD3 CLCA1 MORC3 CEP112 KMT2A OSBPL6
CPLANE2 ADD1 ERAP2 RBBP4 CENPP BAIAP2L1 MAP2K5 COA3 CYP2C9 RAN SEC22C COL19A1 XYLT2 SNAPC1 SLC25A38 JPH2 EGLN3 KRTAP4-3 TMED2 KRTAP15-1 RPL27 PEX1 SPPL3 CTCF CD164
NFYC CS ERGIC3 ZNF655 MYBPC3 PCNP TAF9 PDIA4 INTS12 MFNG SLC25A15 RPN2 BARX2 UBA2 POLR1F ACD IKZF1 SLFN11 MORC4 PDS5B CIT MAFK TRIM27 ATF7IP ZWINT
TRA2A HADHA SPRN MMP27 DNAH12 PPP2R5D NSUN4 ACTL6B ALG14 PTPN1 CDK13 EPHB1 STAB1 HLCS TFEC TSPYL2 UTP23 CASQ1 ST8SIA2 MARCHF3 ECPAS PPP2R1A CES1 MUTYH SNRNP27
PEX13 COL1A2 DDX39B PAX2 PCSK5 JTB SLC35A1 HIPK3 PI4KA SCGB1A1 POLR3A CDK6 CCNB1IP1 VKORC1L1 MIEF2 TOP2A SRC SLC11A2 PRKCD FERMT2 COA1 TP73 HS3ST3B1 PEMT ANKS1B
MYRF TLE4 PDGFA BCL9L RAB33B HDAC8 STOML2 IARS2 SEM1 CD1B CKAP5 TMEM59L FUT7 MARK2 SF3B4 KIF1C PREB ELOVL7 PDCD6IP RAB38 EXT2 IQSEC3 BAZ1A NAT10 TIRAP
NIPSNAP1 CRTC1 MTRR UTP11 TTC9B FAF2 RAB28 LPCAT1 TXNL4A LLGL1 SHROOM3 SCFD1 MSH5 STAT5A GUCY2D TXNDC9 CASQ2 COX14 TCEA1 QSOX1 SYT7 CDC45 NDUFA10 GEMIN5 LPCAT4
MTF2 IFT52 DHX37 KRTAP9-6 LY6K TIMM50 BRSK2 SURF4 TSG101 CAT TIMM13 IFT46 HNRNPA1 KIFC2 VEGFC ENKD1 PDS5A GFM1 SEC31B TTF1 CHFR FGD2 ATP6V1D GPRC5C ZNF750
PRKCZ H1-7 MCPH1 QSOX2 CCDC137 MAP2K2 NUP155 TUBE1 EDEM2 CHST15 EXOSC1 CD74 CFDP1 MPPE1 SCAP RUFY1 EPB41L2 KRTAP19-6 KLF9 TRMT10A ELK3 DGUOK YWHAZ GTF2A1 KCTD10
POLDIP2 MUC17 LAMP3 NUB1 SPPL2C PLEKHA8 MRPL17 GIMAP1 DNASE1 UBE2Z DDX11 CD1E CSNK2A2 DNAJB11 RAB6A SLC30A3 XRCC2 INTS8 CFL1 CHMP4C LST1 GHDC RASL10A SDHD FGF22
BICD1 NDUFB10 PIKFYVE ZNF281 CPSF6 DIPK1C KRT6A SCAI CHD6 SLC29A2 GNL3L GNAZ ARCN1 DUSP16 WDR41 FKBP1A DCSTAMP NRBP1 SEC11C NCKIPSD YPEL3 KRTCAP2 ZRANB2 TRAIP MNS1
DPY19L1 ECSIT PES1 IFI16 PPHLN1 USP19 ARL4D NDUFAF5 PHOX2A BMF PSMA3 CEP63 IRF1 APOBEC1 LHFPL5 TOR1B GEMIN8 B4GALT3 TRIM25 CCDC15 GNA11 CALN1 RPL36AL APOBEC3G MKKS
TIMM44 TOMM34 MED15 DCTN5 SLC27A2 MCOLN1 LPXN LAS1L REST MRPS11 PCGF2 FBXL4 GFI1 MYH8 RAB21 KYAT1 SEC24A WASHC2C GGA1 MST1R SINHCAF NDFIP1 PIN1 KCNK2 PRMT2
ERCC4 RFX3 PPBP KCNJ4 YWHAH MRM2 RAB5C JPH4 REC8 KRTAP13-4 ESRP2 SETDB2 DNAJC5 ACSM2B ATP13A4 RPS18 SMCHD1 RAB18 MYORG RAD21 PARP2 POLR2K DR1 PARPBP ZCCHC17
LRIG3 RAB3C LFNG CDC25A ATXN3L ENG RBPJ PRPF8 IFI30 SYT6 TBCB POT1 OAS3 TUBGCP5 TAF1 NR0B2 CDC42 BAAT SULF2 ABTB2 RASSF5 TGOLN2 KMT2E KRTAP19-8 MALSU1
P4HTM RP9 TYRO3 SPCS1 TEKT1 STARD3 LHPP FPGS ANKRD27 PXN ATAD2 PARP1 SNX4 MORF4L1 PHC1 H2AC21 SH3GL2 H2AJ MRPS34 PALS1 LIN9 PARP10 FOXK1 TMEM18 XRCC4
RDH11 FADS3 SYF2 SLC35F6 ATP2A2 PAPOLA NR2E3 UBA1 NDUFB5 H2BC14 FUT2 SREBF2 B4GALT7 VPS37C CDC50A KRTAP22-2 RPRD2 CABP7 UNC45A TIMM10 ISG20L2 ATP6V1B1 LRGUK MIEN1 SPAST
SNRPD2 PSMB6 B3GNT9 LITAF DUSP21 IZUMO1 UBR2 MTMR4 AKAP6 RNF103 SS18L1 IQCB1 SLC25A5 PPP1R9B EMC2 NEDD4L MRPS17 AUH CAMSAP3 MTOR KRT85 FDPS MAP1B PSPC1 ENTPD6
NUDC HHAT ZRSR2 RAB26 MAP3K2 RPS8 BNIP3 OSBPL7 MGAT5 BCOR DLC1 SUDS3 ATP6V1C2 GATA5 EAF2 E2F4 HLA-F ELOVL6 ALG9 CBX1 POLR1D MED26 RRP7A POLB MAOB
PA2G4 RARB RFC3 CCNF MYH7 MAP2K6 LYRM7 TMC1 TRIM13 AQR VPS29 CDC40 C1D CADPS TMEM106C SPRED2 SERINC1 RDH13 NCS1 HNRNPA1L2 GLYR1 OGDH NOL11 PRKD1 SYNRG
MMUT ANKLE2 KIF2A MTERF4 BAG6 MYO1D AEN LSG1 MUS81 AQP1 ATP5F1D CYP4A22 GIT2 CACFD1 ASPH AKAP9 CMTR1 NMNAT2 SEPHS1 CARD19 NR1D2 NDRG1 KRTAP19-3 SEC23IP MFSD8
GCC1 GPC3 GADD45GIP1 ACAP2 RAB22A FAHD1 BUD31 AIFM1 CSPP1 UGCG ADI1 LIN52 GPD2 PLD1 CIRSR RRP36 RPLP2 UBXN6 SPAG17 SKI EYA3 INSIG1 RASSF9 PSAP ARSJ
ZNF385A RDH10 AP3S1 ESCO2 CDC14B PRDX5 MAP9 ID3 WASHC4 KRTAP26-1 CEP20 ZMIZ1 PLD3 ARL1 BUD13 MUC6 TAF1D DOP1B CYC1 CAV3 CARMIL2 HBB RFX1 PLOD1 MYH4
SLC9A7 CALD1 EZH2 TIMM8A SMAD2 CC2D1B POLDIP3 NCAPD3 MTERF1 NOTCH2 POLI CHD3 GINS3 NFKB2 AGO2 INTS4 BRF1 TEAD1 RSAD2 H2BC17 HAUS3 ERLIN1 KCNH2 CTNNB1 SAFB2
SETD6 ZNF85 NR4A2 MCC ANAPC4 UBAP1 SH3RF2 FLT3 PNO1 FOXD3 CACYBP CEP57 HSPE1 KRTAP6-2 MAPK3 HMOX2 OIT3 MBD1 MTMR6 POLR2M DOLK CREB3 SLC39A1 PRM1 CAMK1G
B3GALT2 COL21A1 MAP1S CDKN1B TM6SF1 BECN1 APC GALNT11 TRIQK SAFB SIRT3 PIGT RMI1 WDR33 KIF24 PMEL MASTL SH3KBP1 H2BC26 OST4 TDRD7 FIGNL1 SYT11 HACL1 P2RX2
KRTAP5-7 CLN5 UPK2 DKK1 CERS4 MRO ERCC6 DDX19A CHD8 PLOD3 PIP4P2 DDOST DIS3 NDUFB7 ZNF217 ZNF593 PPA2 RAB34 MRI1 TMEM130 EXTL2 PLAUR AURKAIP1 AK2 WASHC2A
KIAA0586 SMARCA4 LCP1 BIRC3 KRTAP5-9 ANKRD2 GCDH KRTAP9-4 TNP2 ZNF436 RECQL5 CD9 NFIA CRTAP SLC25A42 CAPN2 TOMM22 MARCHF5 LRP2 PAWR TRIP11 DNAH6 LCA5 MYD88 P3H4
SAA1 HLA-DOB ENTPD4 MTARC1 CHMP4A GALNT17 SNAI2 GOT2 MOB4 TM7SF2 KCNH1 B9D1 MTMR8 IRF2BPL ENSA NFX1 CEP89 COX8C CDK5RAP2 GINS4 CDH1 NEU4 NUDT22 GTF2H1 CUZD1
MAN2A1 DTYMK MKNK2 ELL2 MRFAP1 FANCD2 AIF1L KRTAP2-2 GTF3C2 PASD1 PCIF1 THEM5 AUP1 BCL6 SVIL RHOV COX19 WNT3A GMCL1 CREB1 IFT38 CLP1 WAPL FKBPL SIPA1
SELENOF NT5M APPBP2 VIM SLC3A1 CDK7 SH2B2 AKTIP MT-CO3 SMC3 ELP2 NCAPG2 PMPCA PRPF18 TMEM115 SCARF1 TMEM70 L3MBTL1 MYEF2 ATF6B KRTAP1-5 KTN1 CORO1A DIPK1B FEN1
RPAP2 TPCN2 CYB561A3 PYCR1 RAB6B NFATC3 EPC1 TRIM72 TSFM CYP26A1 SUN3 TMC8 NNT KRTAP4-4 POLR2L KIFC3 SURF6 MARCHF8 NCLN CDK1 ARL6 MAGEA11 WNT1 CNOT1 BTN3A3
EML5 USP30 B3GAT3 BLVRB PBXIP1 HRH1 TRAPPC4 DNAJC3 PPIG ARHGAP32 GRAMD4 JAK2 WASHC1 DNTT PSMB8 PPOX NENF TIMELESS SF3A3 TSGA10 DCP2 COQ3 DCX MYBPH ADAR
ZNF143 HOXB9 CTSD FAR2 INTS5 HNF4G NEDD4 ESPL1 SHMT1 INSIG2 DBF4B PIGW POLK THRAP3 KRTAP3-3 SPATS2L HERPUD1 IDH1 ADHFE1 JAKMIP1 AK5 MRAP FXR1 PANK2 MAN2A2
CHST13 HOXC8 SPTBN2 MYO7A TP53INP1 ZFP57 DFFA ATXN2L RPL24 KRTAP19-4 VAMP7 NR2F6 CHST1 RPS13 CYP2F1 DSP TM2D1 RAD21L1 MED29 GLA EGF COPRS AMOT MYO5C VPS4A
PRMT6 EXO5 ATAT1 YLPM1 HDGF IMMT MYH9 EPHA6 LDLRAP1 FLNB SLC25A19 NCOA3 STX17 CRACR2A POFUT2 MSH4 RPS5 ZFYVE27 KRTAP5-1 ARHGEF2 TOE1 EXTL1 COIL INS MAP1LC3A
RPL7A CCNE2 DMAC2L LORICRIN DNAH2 GJA1 RXRB ADRM1 DNAJC7 FZD6 ACTR1B CRTC3 LGALS3 PDCD10 FGG TRIM22 ZBED1 KRT6C TOX2 NOC4L COQ7 BANP BBS7 DYNLRB1 WWOX
MIB1 PRCC COL11A1 VPS52 UCHL1 UTP15 UGT1A7 PLK3 TAMM41 GTF2H3 GLS AGBL2 EPN2 H1-4 NOL12 SCLT1 GPS1 F5 AP5B1 SUCLA2 MAFF RXRG HOOK1 CCDC51 TRPM4
RGS14 TOMM20 NANOG SFPQ DCAF6 ZBTB10 NME7 RAPSN KIF20B BRWD1 MZT2B TUSC3 EIF3E CAVIN1 MYCBP CYB5B H2BC18 BTBD8 TOMM7 UQCRQ RAB23 FERMT3 KIF3C NAV3 TLE3
HS3ST3A1 ACTA1 CEP19 TUBGCP2 CA5A B3GAT1 TOMM40L DNAAF1 ZFYVE28 PEX12 TMPRSS3 SH3GLB2 TXN STRA13 CASP4 NSL1 CYP2A13 TMEM38A PBX1 COX6B2 SYCE1 MAPK8IP1 SOD3 MED4 FUNDC2
DEFB1 AEBP2 HNRNPUL1 MRPL28 DSE TXNDC16 RELA GCFC2 TOMM70 BLOC1S6 H1-5 ACTR1A MBOAT2 ATF7 STK11IP ERAP1 MRPL39 HS3ST2 CYP27B1 GOLT1B LASP1 KRT27 MAP4K2 SNX10 DAZAP1
POU4F2 SMARCD1 KRTAP12-4 MAPK14 ESRRB CTAG2 MBNL1 COX7A2L KDM2B ATP5F1A PTPN5 SDF2L1 APPL2 FHOD3 KIF11 CYP4A11 PATZ1 IGFALS PCBP1 SLAIN2 TLE1 CYLC1 GALNT3 UNC93B1 RPAIN
FOS KRTAP9-9 NECAP2 EDEM1 AHI1 FOXC1 NOP14 HTT PMEPA1 TBL1X ANKS4B N4BP1 KIN KNOP1 PPIB FASLG KRTAP1-4 PSD RPL7 ING5 RNF111 LMOD2 CHMP5 COL4A2 UQCRC1
CBX2 EXO1 PEX7 PAPOLG SEZ6L REL ALKBH3 SUMO3 TRDN PLEKHB2 DHCR7 SRSF2 ARID1A MYO3A LPCAT2 RAB12 GLI1 MVP KAT6A PPP1CC S100A14 IRAK1 MRPS16 PEX2 MYBBP1A
NOP53 RBM15 NUP93 CCNH TOP2B GAL3ST2 DLG1 PACSIN1 H2BW2 ULK2 CDCA8 MAP4 LMBRD1 FMOD FUNDC1 SFXN3 CYP2C19 H2BC12 IST1 OCRL MARCHF6 EYA2 NKRF ZZZ3 ING2
ITFG2 MED24 GPR37 CP SMC1A BLZF1 BCL2L13 MRPS15 POLR3GL EIF5AL1 MED12 NEK6 CDK12 GEM ARV1 MCU COL9A3 NCBP2 HSD3B1 NR3C2 CHMP2B EP400 ATP6V0E1 DDX54 PHACTR3
PURB GATAD2A GATA2 AZIN2 MSH6 KCNAB2 LATS1 CERS1 AFAP1L1 ST20 PRLR PDE4DIP DNAH10 LIN54 ATP5PO IFT122 VAT1 ATP23 LIN28A CAMSAP1 FBXO11 NKAP HPS6 TAP1 FZR1
RFNG CTDSP2 IFT54 ARSA SLC25A14 GALNT10 STEAP1 MAEA RBBP9 NUDT21 VMA21 E2F3 NXF3 SNRNP48 ENTPD2 EPS15 DPAGT1 NDST2 FAM193B POFUT4 MAF TRIM68 POLM BCL2L10 RPL3
P4HA1 AKAP8 TBC1D31 GTF3C3 N4BP3 ACO2 RFFL TMEM201 SEC62 PHF1 ZNF202 TRIM63 RPL27A KLK6 SLC6A17 LMNA STK40 NFATC1 STRADA PSMC5 NSA2 HGF CTSS TPM3 HMGB2
CHIC2 PM20D2 CCT4 DUOXA1 KRI1 DHX16 TLN1 COPS4 ARSH ABAT CREB3L3 MCUR1 ALOX5 CDK2 RANBP9 GALNT2 PTCD1 MRPS12 SLC25A52 KDM3B TXNL4B POMT2 THOC6 GPC5 PRKD2
KRT77 KRTAP10-12 RDH14 PDE6D SPNS3 RAB11FIP1 FOXP1 THAP5 TBCCD1 TBXT ZDHHC6 ING3 ZC3H18 CIITA PALM TAF7 CLIP2 CYP51A1 LTA4H DNMT1 AP1B1 RBM25 GALNTL5 HMGN1 ZNF148
TFDP2 DIS3L PHB2 TMOD3 CCNA2 VAMP8 DBT SEC63 PIAS4 LUC7L ATP7B NUP62 NDUFA3 SMC5 ADPRS SLC26A6 MOXD1 CNGA4 CYP2E1 TDG DNAJA1 MPLKIP SPTA1 NUS1 PXMP2
SELENON ZNF703 CALY SLC3A2 RCE1 RO60 TLCD3B CAPZA1 TFAP2A BAZ1B RPL37A ATP6V0A1 DCTN3 HMGN4 ZNF638 FAM9B DSEL HOXA3 COPB1 ZNF830 STXBP5 GNAI3 TMEM190 DMTN CBR3
DMP1 TOP1MT MCM3AP GOLGA7B TUBA1A SLC25A29 WNT4 PECR SLC30A6 RBM11 ODAD3 GALNT1 COG2 PCYT2 LGR5 H2AC14 ABCB9 NOL10 H1-8 CABIN1 STXBP1 PCGF5 DYNLT2 PIEZO1 MAPK8
RPS6KB1 SCAMP2 PIGX SYNCRIP SEH1L DNPEP SEPTIN6 DRAM2 S100A6 DCN ZCCHC7 CEP250 RER1 SHARPIN TPP2 SC5D HNF4A GOLGA1 PDIA2 PDIA3 PLOD2 IDS MED23 ANAPC10 PPWD1
SNRPB2 ABCA5 BUB1 MED14 UBAP2L COL8A2 GSTK1 ARFIP1 SPTLC1 SGPP2 TRIP12 MMRN1 EBAG9 IKBIP GID8 SPRTN TOR1AIP1 SPC24 PPIP5K1 RAB31 COG8 CIB1 MYH3 ZNF12 NUDT1
TEFM LETM1 MCUB RPL22 MAPRE2 NDUFAF4 RLIM ENDOV MIF DPF1 DPP3 FOSL2 SDHAF3 DNAI2 TMEM97 PAQR3 APPL1 SLF1 SNIP1 MUC13 CSNK2A1 C8orf44 CDC34 PIGH ACOT8
FANCB RPS27 ATP6V0E2 KRTAP5-10 PI4KB IGF2R TAPBPL DDX23 TRIM35 MRPL9 SNX25 MSL2 HOOK2 TNNT1 KRTAP4-5 ATP10D NDUFA11 KRT10 UHRF2 MAFG CCDC61 CYP21A2 SEC61B NQO2 NSMF
SYNGR4 SFXN5 GRB2 E4F1 PAXIP1 TEAD3 PGS1 PXK RPS6 ATP5MF MAML2 CHST12 CEP295 KPNA2 DCT ITM2C HPSE SETX APOB SFXN1 PNMA2 HEATR1 IP6K2 POC1B MRPS22
TAF4 SPATA13 ADRA1B MIA3 HIPK1 GLI3 GAD1 HACD4 PPP1R26 FIP1L1 MRPL33 HABP4 VRK1 E2F2 MAOA PNPT1 ATP5MC2 FAM32A CYP2S1 CD14 SERPINA5 CDK9 SIX1 PKMYT1 BUB3
VAC14 CARS2 MUCL1 SEC24B KRT222 RNF40 PLK2 SLC36A1 GFI1B RPL35 CACNG8 SMDT1 HSPH1 MARK4 FTO ACAA2 P2RX4 ARID4A COPG2 RRS1 MRPL23 CAD RNMT SYNPR MTX3
KSR1 STX4 PAOX PLRG1 ZNF480 RPP21 PARD3 PEX6 SCO2 AWAT1 MGAT5B ACER1 DNMBP ETFA HIGD2A NUP107 BCL2L2 CAMK4 NDUFB9 PKD1 MT-CO1 CNIH2 PARL TFB2M CDIPT
COQ10A NDUFAF1 WDR27 GALNT8 CTR9 KAT8 NUCLEOLIN SRSF6 CHD5 IFT81 FECH STAU2 HK2 CCNT2 ATF2 BCAN PTGS2 BDNF SLC25A41 G6PC1 PPM1A GPT2 AHRR SNAPC3 MYO1F

Gene set: intracellular organelle part
A constituent part of an intracellular organelle, an organized structure of distinctive morphology and function, occurring within the cell. Includes constituent parts of the nucleus, mitochondria, plastids, vacuoles, vesicles, ribosomes and the cytoskeleton but excludes the plasma membrane. (Gene Ontology, GO_0044446)
Link: http://amigo.geneontology.org/amigo/term/GO:0044446
